n384546
Homo sapiens, LncTarD

Positively regulated targets (1):
- AKT3 (AKT serine/threonine kinase 3): Papillary thyroid carcinoma, ceRNA(miR-145-5p), cell proliferation(+);cell migration(+);cell invasion(+); PMID 31160577
